TGM5
Homo sapiens, Enrichr library BioPlex 2017

Set type: proteins that physically interact with the named protein or belong to its complex
Resource: http://bioplex.hms.harvard.edu/

Genes (11):
POLR1F, DOCK7, CCDC51, UBB, ZNHIT6, RFTN1, SPICE1, FTH1, INTS14, PDZD11, EIF4E2
